complement binding
Mus musculus, Gene Ontology annotations

Binding to a component or product of the complement cascade.

Identifier: GO:0001848
Parent terms: is a protein binding
Child terms with annotated genes: complement component C1q complex binding (11); complement component C3a binding (2); complement component C3b binding (8); complement component C4b binding (2); complement component C5a binding (1)
Aspect: molecular function
Evidence codes: IBA biological aspect of ancestor; ISO sequence orthology

Genes annotated directly (2):
- Cd59b (CD59b antigen): enables, IBA; ISO
- Cd59a (CD59a antigen): enables, IBA; ISO

Genes annotated directly: enables, ISO (4):
C4a, C4b, C8a, Cr2

Further genes annotated to more specific terms (20):
- Apcs (amyloid P component, serum)
- C1qbp (complement component 1, q subcomponent binding protein)
- C3ar1 (complement component 3a receptor 1)
- C5ar1 (complement component 5a receptor 1)
- Calr (calreticulin)
- Cd93 (CD93 antigen)
- Cfh (complement component factor h)
- Cfhr2 (complement factor H-related 2)
- Cfhr4 (complement factor H-related 4)
- Cr1l (complement C3b/C4b receptor 1 like)
- Crp (C-reactive protein, pentraxin-related)
- Itgam (integrin alpha M)
- Itgb2 (integrin beta 2)
- Masp2 (MBL associated serine protease 2)
- Megf10 (multiple EGF-like-domains 10)
- Mptx1 (mucosal pentraxin 1)
- Mptx2 (mucosal pentraxin 2)
- Phb1 (prohibitin 1)
- Ptx3 (pentraxin related gene)
- Vsig4 (V-set and immunoglobulin domain containing 4)
